# 3-chloroallyl aldehyde dehydrogenase activity

Organism: Macaca mulatta
Source: Gene Ontology annotations
Aspect: molecular function
Evidence codes: IBA biological aspect of ancestor; IEA electronic annotation

Catalysis of the reaction: 3-chloroallyl aldehyde + H2O = 2 H+ + 2 e- + 3-chloroacrylic acid.

Genes annotated directly (3):
- ALDH3A2 (aldehyde dehydrogenase 3 family member A2): enables, IBA
- ALDH3A1 (aldehyde dehydrogenase 3 family member A1): enables, IBA
- ALDH1A2 (aldehyde dehydrogenase 1 family member A2): enables, IEA

Identifier: GO:0004028
Parent terms: is a oxidoreductase activity, acting on the aldehyde or oxo group of donors, NAD or NADP as acceptor
